# ABplapaaaa

Organism: Caenorhabditis elegans
Source: WormBase anatomy annotations

embryonic cell

Genes expressed here (6):
- dpy-31 (Zinc metalloproteinase dpy-31): WBPaper00040986 | enriched, WBPaper00061340
- egl-18 (Putative transcription factor egl-18): WBPaper00004833
- elt-6 (Transcription factor elt-6): WBPaper00004833
- hcp-3 (Histone H3-like centromeric protein hcp-3): uncertain, WBPaper00005281
- nhr-2 (Nuclear hormone receptor family member nhr-2): uncertain, WBPaper00002779
- ten-1 (EGF-like domain-containing protein;Teneurin-1;Tox-GHH domain-containing protein): WBPaper00025239

Genes expressed here: WBPaper00040986 (5):
- rbm-26 (C3H1-type domain-containing protein;RRM domain-containing protein)
- C25D7.10 (TPT domain-containing protein)
- ceh-41 (Homeobox domain-containing protein)
- zip-8 (bZIP transcription factor 8)
- moe-3 (CCCH-type zinc finger protein moe-3)

Genes expressed here: enriched, WBPaper00061340 (299):
B0432.10, egl-1, lin-32, tsr-2, tost-1, sld-2, fbxb-61, F53F8.3, F53H1.4, acr-17, fbxc-19, ctf-4, F07C6.4, crn-1, mihp-2, asp-4, R13A5.11, fbxb-66, C35E7.9, fbxb-100, poml-3, C39E9.12, cep-1, K02G10.15, erh-2,
C09G4.4, asfl-1, ces-2, C04A11.2, arr-1, ify-1, gip-1, cyb-3, rpa-1, chk-1, knl-1, C17E7.9, cyk-4, T27A1.3, gogo-1, spg-20, srlf-31, plep-1, tbx-2, lig-1, C08F1.6, dna-2, rmif-2, gbas-1, F40G9.6,
npp-6, Y43F8C.17, psf-3, C16B8.4, gmn-1, nmat-2, ctf-18, cec-4, Y17G9B.2, T21E3.2, kbp-2, isw-1, chaf-1, F45E4.6, citk-2, F40F4.7, swsn-2.2, atg-10, arp-1, knl-2, ham-1, unc-62, smc-4, hmg-11, rsa-2,
rfc-3, smrn-1, Y64G10A.10, cec-8, adt-1, F47G3.3, F54E12.2, pcn-1, ora-1, R166.2, F23B12.4, cku-70, swsn-7, cdk-1, cct-3, F58D2.3, set-21, gpa-16, fbxb-70, mat-3, C41D11.9, F08F1.9, F58H1.7, pkd-2, cdk-2,
bmk-1, mel-28, skr-19, fbxb-3, tipn-1, plk-1, mec-17, igcm-3, set-2, cir-1, mcm-3, npp-3, shc-2, R12B2.6, rsa-1, cyn-10, F55G7.1, T23G5.3, rmh-2, sax-2, Y106G6H.16, chaf-2, T07D4.5, Y75B8A.18, fbxb-41,
nop-1, C05C8.5, ints-7, elof-1, Y47H9C.8, K07F5.12, rde-11, C43D7.8, sas-5, mtm-5, spgt-1, pold-1, T23F6.3, lin-53, air-1, D2030.11, hat-1, ZK1127.12, fbxb-78, fan-1, cav-1, fbxb-8, Y67H2A.10, ZK430.5, rif-1.1,
T05G5.4, H14E04.2, mcm-4, mes-4, skpt-1, pif-1, brd-1, ugt-50, Y37A1A.4, athp-3, col-115, rom-5, C36B1.14, T05A7.3, ndc-80, snr-3, unc-61, Y41C4A.11, rnst-2, Y27F2A.8, frm-4, cdt-1, lin-35, bub-3, npp-26,
F35G2.1, R06C7.6, W04A8.1, Y71F9AL.7, pri-2, fbxb-45, lin-17, Y45G5AM.7, Y57G7A.2, ZK856.16, sws-1, btbd-10, div-1, top-2, tdpt-1, chl-1, T24G10.2, kin-10, ssq-1, fbxb-42, mis-12, skr-21, cks-1, Y47G6A.31, C01G10.9,
smu-2, E01G4.5, rnr-1, rgs-11, F54E7.9, his-24, ctf-8, ZK930.6, Y87G2A.25, cutl-6, rad-50, dpy-28, mix-1, T14F9.2, cdc-7, hst-2, lron-11, kup-1, denn-4, hil-3, C50F4.6, cdl-1, rga-4, magu-2, snpc-1.1,
pigk-1, htz-1, F55C9.15, Y39E4B.11, csc-1, C52E2.5, fbxb-63, swsn-9, egl-43, ztf-14, orc-1, fbxb-10, cdc-25.2, spd-2, Y71F9AL.6, C08F1.10, Y82E9BL.3, C04G6.6, rba-1, smgl-2, dgn-1, T16A1.10, cpf-1, cpt-5, zipt-11,
kbp-1, Y69A2AR.28, hmg-1.1, C46C11.4, mcm-7, egl-44, mdt-17, ZK909.6, cyd-1, fbxl-2, E01A2.8, K07A1.15, ung-1, T23H2.3, K03H1.7, spe-58, npp-16, F10E7.1, hil-2, ceh-43, skr-20, F26F4.8, pold-2, W08F4.10, W03H9.2,
spdl-1, attf-2, czw-1, F07C3.3, hil-6, ccep-97, C32B5.7, F34D6.1, F33H2.3, Y34D9A.3, vha-20, M03B6.4, lipl-7, tpxl-1, hyls-1, kbp-3, sre-36, Y43F8C.16, lem-2, W04A8.4, F58H7.5, Y37E3.30, hcp-6, hcp-1

Identifier: WBbt:0006221
Parent terms: is a embryonic cell
